# MIDODRINE HYDROCHLORIDE

Organism: Homo sapiens
Source: DSigDB
Evidence: PubChem bioassay activity

Targets (1):
- ABCB1 (ATP binding cassette subfamily B member 1)
